guanine nucleotide transmembrane transport
Gallus gallus, Gene Ontology annotations

The process in which a guanyl nucleotide is transported across a membrane.

Identifier: GO:1903790
Synonyms: guanyl nucleotide transmembrane transport
Parent terms: is a guanine nucleotide transport; is a purine-containing compound transmembrane transport; is a nucleotide transmembrane transport
Child terms with annotated genes: cyclic-GMP-AMP transmembrane import across plasma membrane (4)
Aspect: biological process
Evidence codes: IEA electronic annotation

Genes annotated directly (1):
- SLC17A9 (solute carrier family 17 member 9): involved in, IEA

Further genes annotated to more specific terms (4):
- LRRC8A (leucine rich repeat containing 8 VRAC subunit A)
- LOC107056693 (uncharacterized LOC107056693)
- SHOC2 (SHOC2, leucine rich repeat scaffold protein)
- SLC19A1 (solute carrier family 19 member 1)
